Organism: Homo sapiens
Source: Alliance of Genome Resources disease annotations
Evidence codes: IAGP association of genotype and phenotype; IEP expression pattern

Associated genes (6):
- STAT3 (signal transducer and activator of transcription 3): implicated, IAGP PMID:22121102
- SLC7A5 (solute carrier family 7 member 5): marker, IEP PMID:21036745
- KDM6A (lysine demethylase 6A): marker, IEP PMID:33174323
- EEF2 (eukaryotic translation elongation factor 2): marker, IEP PMID:19360331
- STAT4 (signal transducer and activator of transcription 4): implicated, IAGP PMID:22121102
- STAT6 (signal transducer and activator of transcription 6): implicated, IAGP PMID:22121102

Disease: rectum adenocarcinoma
A rectum cancer that derives from epithelial cells of glandular origin.
Identifier: DOID:1996
Synonyms: rectal adenocarcinoma
Parent terms: is a colorectal adenocarcinoma; is a large intestine adenocarcinoma; is a Rectum Carcinoma
